HPAC
Homo sapiens, Harmonizome dataset Sanger Dependency Map Cancer Cell Line Proteomics

Link: https://cellmodelpassports.sanger.ac.uk/passports/SIDM00670
Set type: cell line
Association: gene-cell line associations by differential expression of genes across cell lines
Measurement: protein expression by mass spectrometry

Higher abundance (100):
- LSR (lipolysis stimulated lipoprotein receptor)
- LXN (latexin)
- EDN3 (endothelin 3)
- ADGB (androglobin)
- MAK16 (MAK16 homolog)
- MOV10 (Mov10 RNA helicase)
- NDFIP1 (Nedd4 family interacting protein 1)
- SLCO4A1 (solute carrier organic anion transporter family member 4A1)
- PFAS (phosphoribosylformylglycinamidine synthase)
- FGFR1OP2 (FGFR1 oncogene partner 2)
- RAB5A (RAB5A, member RAS oncogene family)
- COL6A3 (collagen type VI alpha 3 chain)
- SLC6A16 (solute carrier family 6 member 16)
- AAMP (angio associated migratory cell protein)
- TSPAN6 (tetraspanin 6)
- CCDC127 (coiled-coil domain containing 127)
- GOLGA4 (golgin A4)
- DCP1A (decapping mRNA 1A)
- KIF13B (kinesin family member 13B)
- ANKRD17 (ankyrin repeat domain 17)
- SGPL1 (sphingosine-1-phosphate lyase 1)
- S100A4 (S100 calcium binding protein A4)
- FAM3C (FAM3 metabolism regulating signaling molecule C)
- GLUD1 (glutamate dehydrogenase 1)
- PTTG1IP (PTTG1 interacting protein)
- CEACAM5 (CEA cell adhesion molecule 5)
- BIRC5 (baculoviral IAP repeat containing 5)
- DCPH1 (damage control phosphatase 1)
- ZC3HC1 (zinc finger C3HC-type containing 1)
- EPS8 (EGFR pathway substrate 8, signaling adaptor)
- AUH (AU RNA binding methylglutaconyl-CoA hydratase)
- TOE1 (target of EGR1, exonuclease)
- PLAT (plasminogen activator, tissue type)
- KRT2 (keratin 2)
- MCMBP (minichromosome maintenance complex binding protein)
- ZNF687 (zinc finger protein 687)
- ZNF148 (zinc finger protein 148)
- GPRC5A (G protein-coupled receptor class C group 5 member A)
- ACAD8 (acyl-CoA dehydrogenase family member 8)
- CDC50B (cell division cycle 50 P4-ATPase accessory subunit B)
- CEACAM6 (CEA cell adhesion molecule 6)
- KNSTRN (kinetochore localized astrin (SPAG5) binding protein)
- COPG2 (coat protein complex I subunit gamma 2)
- KIDINS220 (kinase D interacting substrate 220)
- MBP (myelin basic protein)
- YTHDC2 (YTH N6-methyladenosine RNA binding protein C2)
- RAB35 (RAB35, member RAS oncogene family)
- C3 (complement C3)
- PHC2 (polyhomeotic homolog 2)
- BCKDHA (branched chain keto acid dehydrogenase E1 subunit alpha)
- FLNB (filamin B)
- CYP2S1 (cytochrome P450 family 2 subfamily S member 1)
- ANAPC10 (anaphase promoting complex subunit 10)
- SLIT1 (slit guidance ligand 1)
- DNAJC13 (DnaJ heat shock protein family (Hsp40) member C13)
- SORBS2 (sorbin and SH3 domain containing 2)
- BCAT1 (branched chain amino acid transaminase 1)
- COBLL1 (cordon-bleu WH2 repeat protein like 1)
- TMEM245 (transmembrane protein 245)
- GOLPH3 (golgi phosphoprotein 3)
- ERMP1 (endoplasmic reticulum metallopeptidase 1)
- NOVA2 (NOVA alternative splicing regulator 2)
- C1orf116 (chromosome 1 open reading frame 116)
- LMO7 (LIM domain 7)
- TAF6 (TATA-box binding protein associated factor 6)
- RRM2 (ribonucleotide reductase regulatory subunit M2)
- DAP (death associated protein)
- SLC12A2 (solute carrier family 12 member 2)
- NADK2 (NAD kinase 2, mitochondrial)
- PKN2 (protein kinase N2)
- KRT13 (keratin 13)
- GSTK1 (glutathione S-transferase kappa 1)
- SLMAP (sarcolemma associated protein)
- ABHD11 (abhydrolase domain containing 11)
- STRN3 (striatin 3)
- ACADM (acyl-CoA dehydrogenase medium chain)
- EVPL (envoplakin)
- POLB (DNA polymerase beta)
- CHD7 (chromodomain helicase DNA binding protein 7)
- LYPLA1 (lysophospholipase 1)
- PODXL (podocalyxin like)
- BICD2 (BICD cargo adaptor 2)
- ADAMTS1 (ADAM metallopeptidase with thrombospondin type 1 motif 1)
- MUC4 (mucin 4, cell surface associated)
- FAM114A2 (family with sequence similarity 114 member A2)
- DNAAF5 (dynein axonemal assembly factor 5)
- INCENP (inner centromere protein)
- SLC23A3 (solute carrier family 23 member 3)
- BAZ1A (bromodomain adjacent to zinc finger domain 1A)
- FRRS1 (ferric chelate reductase 1)
- CIP2A (cellular inhibitor of PP2A)
- HNRNPUL1 (heterogeneous nuclear ribonucleoprotein U like 1)
- PTBP3 (polypyrimidine tract binding protein 3)
- PPAT (phosphoribosyl pyrophosphate amidotransferase)
- DHX40 (DEAH-box helicase 40)
- PPA2 (inorganic pyrophosphatase 2)
- SPTY2D1 (SPT2 chromatin protein domain containing 1)
- RIPK1 (receptor interacting serine/threonine kinase 1)
- RANBP9 (RAN binding protein 9)
- YRDC (yrdC N6-threonylcarbamoyltransferase domain containing)

Lower abundance (100):
- ABCF1 (ATP binding cassette subfamily F member 1)
- ACOT7 (acyl-CoA thioesterase 7)
- ACTR1A (actin related protein 1A)
- ADAP1 (ArfGAP with dual PH domains 1)
- ASB7 (ankyrin repeat and SOCS box containing 7)
- ATG3 (autophagy related 3)
- ATP6AP2 (ATPase H+ transporting accessory protein 2)
- ATP6V1E1 (ATPase H+ transporting V1 subunit E1)
- B3GAT3 (beta-1,3-glucuronyltransferase 3)
- BLVRA (biliverdin reductase A)
- BOP1 (BOP1 ribosomal biogenesis factor)
- BTNL8 (butyrophilin like 8)
- BZW2 (basic leucine zipper and W2 domains 2)
- CCDC137 (coiled-coil domain containing 137)
- CDNF (cerebral dopamine neurotrophic factor)
- CLPX (caseinolytic mitochondrial matrix peptidase chaperone subunit X)
- COPS2 (COP9 signalosome subunit 2)
- COQ5 (coenzyme Q5, methyltransferase)
- CSNK2B (casein kinase 2 beta)
- DENR (density regulated re-initiation and release factor)
- DNAJC7 (DnaJ heat shock protein family (Hsp40) member C7)
- DNM1P26 (dynamin 1 pseudogene 26)
- EIF3A (eukaryotic translation initiation factor 3 subunit A)
- EIF3M (eukaryotic translation initiation factor 3 subunit M)
- EXOC2 (exocyst complex component 2)
- EXOC7 (exocyst complex component 7)
- EXOSC2 (exosome component 2)
- EXOSC4 (exosome component 4)
- EXOSC7 (exosome component 7)
- EXOSC8 (exosome component 8)
- EXOSC9 (exosome component 9)
- FNBP1 (formin binding protein 1)
- FXR1 (FMR1 autosomal homolog 1)
- GATC (glutamyl-tRNA amidotransferase subunit C)
- GOPC (golgi associated PDZ and coiled-coil motif containing)
- GPATCH8 (G-patch domain containing 8)
- HSP90AB1 (heat shock protein 90 alpha family class B member 1)
- HSPBP1 (HSPA (Hsp70) binding protein 1)
- IMPA2 (inositol monophosphatase 2)
- KIF22 (kinesin family member 22)
- KPNA2 (karyopherin subunit alpha 2)
- KPNA4 (karyopherin subunit alpha 4)
- LRRC40 (leucine rich repeat containing 40)
- MAP3K20 (mitogen-activated protein kinase kinase kinase 20)
- MRTO4 (MRT4 homolog, ribosome maturation factor)
- MTA3 (metastasis associated 1 family member 3)
- MTND2P3 (MT-ND2 pseudogene 3)
- NDC1 (NDC1 transmembrane nucleoporin)
- NDRG3 (NDRG family member 3)
- NFATC2 (nuclear factor of activated T cells 2)
- NKRF (NFKB repressing factor)
- NLGN1 (neuroligin 1)
- NRAS (NRAS proto-oncogene, GTPase)
- NTMT1 (N-terminal Xaa-Pro-Lys N-methyltransferase 1)
- NUCB2 (nucleobindin 2)
- NUDCD1 (NudC domain containing 1)
- OSGEP (O-sialoglycoprotein endopeptidase)
- PABPC1 (poly(A) binding protein cytoplasmic 1)
- PATL1 (PAT1 homolog 1, processing body mRNA decay factor)
- PDSS2 (decaprenyl diphosphate synthase subunit 2)
- PHF3 (PHD finger protein 3)
- PITPNB (phosphatidylinositol transfer protein beta)
- PLEKHO1 (pleckstrin homology domain containing O1)
- PMF1 (polyamine modulated factor 1)
- POLR2L (RNA polymerase II, I and III subunit L)
- PPP1CC (protein phosphatase 1 catalytic subunit gamma)
- PRDX4 (peroxiredoxin 4)
- PREP (prolyl endopeptidase)
- PRKCI (protein kinase C iota)
- PSPH (phosphoserine phosphatase)
- PWWP2A (PWWP domain containing 2A)
- RAB3B (RAB3B, member RAS oncogene family)
- RACGAP1 (Rac GTPase activating protein 1)
- RELA (RELA proto-oncogene, NF-kB subunit)
- RFC4 (replication factor C subunit 4)
- RPL30 (ribosomal protein L30)
- RPLP0 (ribosomal protein lateral stalk subunit P0)
- RPS10 (ribosomal protein S10)
- RPS11 (ribosomal protein S11)
- RPS4X (ribosomal protein S4 X-linked)
- RPS7 (ribosomal protein S7)
- SERPINA1 (serpin family A member 1)
- SMC2 (structural maintenance of chromosomes 2)
- SRCAP (Snf2 related CREBBP activator protein)
- SVIP (small VCP interacting protein)
- TANK (TRAF family member associated NFKB activator)
- TERF2 (telomeric repeat binding factor 2)
- THOC5 (THO complex subunit 5)
- TOP2A (DNA topoisomerase II alpha)
- TRAM1 (translocation associated membrane protein 1)
- TTC4 (tetratricopeptide repeat domain 4)
- TUBA1C (tubulin alpha 1c)
- TUBB (tubulin beta class I)
- UBQLN1 (ubiquilin 1)
- UROD (uroporphyrinogen decarboxylase)
- USP36 (ubiquitin specific peptidase 36)
- USP7 (ubiquitin specific peptidase 7)
- WAC (WW domain containing adaptor with coiled-coil)
- WDR26 (WD repeat domain 26)
- YKT6 (YKT6 vesicular SNARE protein)
